# SNU-449

Organism: Homo sapiens
Source: Harmonizome dataset COSMIC Cell Line Gene Mutation Profiles
Set type: cell line
Association: gene-cell line associations by mutation of gene in cell line
Measurement: gene mutation by data aggregation

Genes (505):
ACAP2, TOMM40, FKTN, ATP6AP2, MYLK, PCDHG@, DNAJC6, RAB25, SPNS2, BEND7, PCDHGA2, ZNF142, MSMB, SLC47A1, TLR1, ERAP1, VEPH1, SIRT4, FAM185A, PEAK1, CAMK1D, ZNF175, CDH22, NOC3L, ALS2CL,
UST, GNE, BICRA, ARHGAP30, TNNI3K, BMPR1B, KIR3DL3, AUTS2, ADAM30, INTS12, LAMA5, SENP3, COL1A2, RXFP1, FANCM, FAM78B, MAMDC4, DCHS1, KRTAP9-9, RBP3, EPX, ARHGAP19, WASHC4, SLC4A4, MAGI1,
ARID1A, GALNT17, DMBT1, OBSCN, WASH4P, SFXN3, GNL3, STK17B, MEGF10, MDGA2, ZFYVE26, SACS, BDKRB1, CD96, MUC17, CYP27B1, ACAN, FRG2C, SYT13, UTP20, LRRK2, GOLGA3, RRP8, CHD8, CYP26A1,
PDX1, HSPA4L, SCCPDH, DPY19L4, ITGA8, CRIPAK, MPI, RIC3, LRIT1, CREM, MARF1, H1-2, WNK1, MYOF, IQCE, SCRIB, KRTAP19-8, ZNF234, ARHGEF12, OR5AU1, BLTP3B, HTR1A, USP2, IQGAP3, HACL1,
KDM3B, PRR14L, MARCHF1, RNF38, KMT2E, MTPAP, NXN, GABRB2, MBD3L1, MUC3A, CDC20B, HSD3B1, KLHL10, DOK7, CHD2, CROCC, ADAM28, EHMT1, MUC3B, GPR39, ABCA1, TBL2, KCNK17, MSC, XPC,
H2AC1, ADGRL2, DYRK4, OR2B6, SART3, CAMK2G, TRIM37, H4C7, TRPC1, GPR162, EPPK1, SORBS3, CACNA1D, PITPNC1, RABGGTB, KDM5B, UTP3, FAM227A, ZNF98, MAGEC2, DUOX2, DISP1, TMEM94, BLZF1, OR5P3,
CNTN1, MAP1A, DOLK, SMPD3, TCHH, AKAP9, TM4SF4, ESX1, ECPAS, KRTAP9-2, CBLB, TUBA3D, OSGEPL1, GPATCH1, WNT6, TYW1, CPAP, GSS, PEBP1, USP33, GUK1, SPEG, ATP10D, DLEC1, NBR1,
EHD1, APOH, MUC5AC, SETDB1, SURF6, CHD1, FYCO1, EPB41L3, WNT9A, GALNT8, CR1, ADRA2B, AIMP2, PDCD2L, FDXACB1, MBOAT1, ARHGAP1, JSRP1, CST2, ACSL4, TRIO, SCPEP1, ZNF333, LNPEP, CDK7,
MST1, TAF1, SYDE2, CCND3, GOLGA8H, SCAI, HNF1A, SDCCAG8, DNAH3, FLG2, LHX4, DPCD, PSMA8, ERBIN, TENM4, KCNQ1, OTOA, INMT, OR9G1, TG, GAD1, RASGRF1, ALAS1, PKD1L1, ZSWIM1,
NALCN, PKD1, MUC4, XIRP2, SLC9C1, DST, KIFAP3, METTL23, TTC5, ZNF619, KRTAP25-1, TMEM150B, PRB1, PCK1, CCL17, ATF7IP, MUC5B, TBX21, MYO1F, ADGRV1, HMGCS1, MAGEC1, TIMELESS, TKFC, FBXW8,
RBM25, SLC25A38, FAM171B, ST6GALNAC1, ARHGAP35, TRPM2, RGMA, ZNF655, CAPN10, TUBGCP5, TACC3, B3GNT8, PTPRC, VIRMA, SFXN1, SHANK2, AHCY, ALPI, PLEKHH2, TRIP11, PTPRD, TGFBI, TP53, HS3ST1, EFHD1,
COL24A1, BNC1, SEMA5B, OTUD7B, SFMBT1, CA4, ENAH, CYTH3, FCGBP, SCAPER, RPS16, BMP1, KCNU1, IKZF2, ALK, ESPNL, MAST4, NEB, CASP4, RBM12B, NSMAF, OR1K1, SORCS1, DQX1, INSRR,
CFAP44, ISM2, OR2F1, PLEKHM1, RYR1, CYP11B2, USP6NL, CFTR, RBMXL2, MARK3, NPAT, CD93, EGF, TLN1, BLMH, CNTRL, SPINK4, INVS, JMJD1C, NECTIN1, RHPN2, MARCHF10, SEMA3F, DYDC1, COL11A1,
FBXL17, KIAA1671, PTEN, ABCA13, COX11, OR1L4, HINFP, KRT14, ZNF875, MYBPH, DNAH11, LPA, PCDHB4, OR6Q1, ARID2, CENPO, ARFGEF2, GRN, ZNF180, OTULIN, MAP1B, PBRM1, PKN1, CHST12, HERC2,
MMP1, INTS1, MAP3K6, TAC4, MUC16, PLA2R1, DHX9, WDR87, COL18A1, MAP6, ADGRE2, LRRC4C, BSG, JMJD4, DCC, FBXO39, PRDX3, ITCH, ZFC3H1, MYB, STRN, HPS3, NAXD, KRT26, CPSF1,
H4C5, ARRDC2, DNAH7, ABCG1, AS3MT, RIOK1, KRTAP9-1, IL23R, PAPPA, ASPH, ZNF618, TMEM200A, MUC12, KRT73, CARMIL3, MAP3K14, FCN2, RBM20, AP1G2, SYCP3, KIAA1549, NXPE4, DSG4, PBX3, CLDN18,
UGT1A5, ZCCHC14, ZNF99, SPIRE2, TTN, ANKRD42, PTPN3, SLC4A11, FICD, NSD2, TACC1, HNRNPK, KRT74, DPM1, CNGA1, TF, UPK2, OR2F2, BRD2, LACTB, NDUFAF1, UNCX, MACC1, SLC17A4, ANKS1B,
RPUSD3, PCDHGB6, SPATA31A6, RIF1, SALL2, MYOM1, DECR2, DLST, LMO7, KPNA2, MCM5, AKAP12, CLIC6, SEMA3E, DBN1, ACCSL, PNKD, AXIN1, TTPAL, MTUS2, KLHL7, PLAAT4, CCDC7, ITK, CD1D,
ITGAD, SDHA, TNRC18, CDCA3, ZBTB4, CCNL1, WDR3, CHD7, LGALS9B, LNX2, ZFP30, ZNF707, C2CD2L, FBN3, BAAT, H3C13, LCA5, KRT5, OLIG3, PCDHA13, MYO10, ZNF3, LGALS4, AURKB, LONP2,
TBC1D2, LRRC27, COL27A1, ZNF839, MICALL2, DHRS4L2, MED1, KIR3DL1, NUTM2F, CSMD1, TLCD3A, SRPRA, CRTC2, CADM1, OTOG, DNAH14, HSD17B7, ZFHX3, MYO1A, ZNF91, NCKAP5L, AHNAK2, STXBP2, PHLDB2, CDH9,
TTYH2, GALNT5, ZNF329, GCN1, KRTAP13-1
